Organism: Homo sapiens
Source: Harmonizome dataset ENCODE Transcription Factor Targets (part 2 of 4)
Set type: transcription factor
Association: target gene-transcription factor associations by binding of transcription factor near transcription start site of gene
Measurement: transcription factor DNA-binding by ChIP-seq

Genes, continued:
ARPC2, RP9, ARID4B, VPS33B, LAMB3, BARD1, MRPL47, RSL1D1, SEMA3B, FAM131A, LTBP2, MYO5A, DSTN, TCEA1, SNORD101, NUCB1, ACER3, CKB, HPSE, ISCU, HSBP1, IDUA, GRB10, WDR20, HSDL2,
UBE2E1, IMP4, WASHC5, PEX13, ADIPOR1, FAM167A, OBI1, UBE2W, TRIM14, TMEM184A, DLG5, CDC25A, PSMD10, LOC643770, CHAC1, RTL10, KMT2C, TTC41P, ABTB1, SRFBP1, DDHD2, USP5, SUCLG1, PLAGL2, DHRS12,
TCHP, METTL13, RBM12B-AS1, DISP2, RBBP4, MROH8, LOC283299, GPD1L, FADD, CDKN2C, SCARB2, SPIN3, ZBTB3, PDE3B, NBEAL2, AK8, PRTG, PROSER1, RBMS3, RNF214, MIR365A, SACK1A, SLC26A9, GHDC, TIAL1,
OXA1L, DNAJC25, RPRD1B, AKAP9, FANCC, CSNK1D, TRABD2A, BPIFB4, ICE1, CCNC, AXIN1, SLC41A1, PCDH9, CYTH2, METAP1D, PCP4, RMI1, WDR38, EMC8, SMG7, LOC100287036, TBC1D20, GNPTG, CPLANE2, MIR554,
WHAMM, AVPI1, PRIM2, MAFB, USB1, RNASEL, RFFL, TEX9, UBOX5, ZNF778, TBX3, GTF3C3, CXXC1, H3C3, TSC2, PCBP1-AS1, ROGDI, MIGA2, INIP, BORCS7-ASMT, CCSAP, AARSD1, ATP13A1, ZNF107, ZNF398,
CD2AP, DYNLT2, ZGPAT, MAF1, NMNAT1, PAN2, MTA3, SLC35E4, ZBTB7B, KBTBD4, KLHL40, NATD1, HES4, ZSCAN26, MLXIP, METTL6, CSF2RA, MIR22, JAK2, RASIP1, CEP95, CCL26, MCTS2, VPS36, STK17B,
MRPL14, LOC100506368, SNX24, GDI1, KLHDC4, DCLRE1A, KIF18B, SLC25A20, LOC100506207, CNPY3, LOC440600, ASB7, IQCK, CCP110, TM9SF4, GNL3, TMEM39A, EIF2B4, MIR21, LINC00612, CCT6A, FRS2, PANK4, ITPA, DCAF16,
COPG1, SNORD15A, ATP5MF-PTCD1, MGC27382, ORMDL2, CAVIN3, SSC5D, PIM1, SCAMP3, FAM86DP, GLA, DCBLD2, RAB20, ARFRP1, NR4A1, ROCK1P1, SAMD12, LOC100294362, TOB2P1, BIRC6, HSD17B8, HSD17B11, HDAC6, C19orf25, RPL29,
REL, PTCD3, LOC100288181, LHX2, PRSS21, SLC25A37, SELPLG, SDR39U1, WDR19, MIR4449, BAG3, C6orf136, CHD2, CCNA2, GSTO2, SLC35C1, H2BC8, KLF9, RNF6, GLIPR1L2, CYB561A3, TTC8, STK40, ABCA15P, STX6,
ABCA3, GLI1, MAFG-AS1, EIF1, PRRG1, AVL9, PFKP, CHMP6, UBR4, CCDC61, PMVK, GDPD3, NPHP3-ACAD11, IL4I1, TXLNG, SNHG20, GNPTAB, SNORA17B, HAUS4, MYH9, LRRC28, WDFY3-AS2, DCPS, SMPD1, MZT2A,
ADCY9, EPB41L4A, CCN1, BTN3A3, E4F1, CCDC163, MROH2A, PTPN14, NOP9, UBXN6, TMTC4, SEMA3C, AHCTF1, CASKIN1, SPATA45, DCLRE1C, MSANTD2, ARPC1A, LOC374443, ANKRD18A, TUBA1B, ZNF358, ZBED11, DSCC1, HTR5A,
FOXM1, CDT1, PLLP, NFKBID, CC2D2B, APEH, ARFGAP1, LTAP1, FAM110C, RFXANK, PKP2, DIABLO, CTNS, RPL10, IRF2BP2, MTCH2, OPLAH, RMI2, EIF2S2, CEP19, TAF4, OSBPL10, SF3B2, AK1, CNOT11,
ELL2, LOC283335, GPC1, DPH6, CIRBP-AS1, SCYL3, FBXO10, SOCS6, RABGGTB, HRAS, PYCR3, UQCRB, GTPBP10, FUS, TMEM245, EGR1, SLC30A4, RPL18A, MXRA7, MRPL45P2, SNRPA1, ZKSCAN2, PLPP6, INPPL1, IGF2BP3,
ALDH3A1, CLPB, ERCC8, AGFG2, ZFTA, MCM7, GSTZ1, MYO9A, RPAP2, SMARCD2, GNPNAT1, MIR1248, HCN3, JAG2, AP3M1, DNAJC17, RNF39, SERPINB8, TRAP1, DEDD2, SLC25A25, ILRUN, TARBP2, FAS-AS1, ANXA2,
DNAJC1, GDPGP1, EPM2AIP1, CRIPT, FIZ1, ZNF584, ATG13, ZNF200, CLDN16, LEMD3, VRK3, OPN3, SNORD43, IREB2, BTG1, RAB27B, MIR3178, CPED1, EAF2, ID3, FCF1, IFT54, EIF2D, ECD, ASAH2B,
PDCD6IP, LIPG, MIR1538, FTCDNL1, INPP5A, MLH1, SKA1, ZNF485, HERC5, DUSP13B, DPM3, RALB, UCK1, SPTY2D1, WDR25, ATMIN, TTC21B, NLE1, ASCC3, EXOSC10, CCDC126, DGAT1, FBXL17, CCDC157, CDC14A,
PRSS33, NEK8, LAMTOR1, UGT1A6, ALG12, EDC3, ELAVL1, CANT1, OPA1, RAC2, ATP8B3, MARS2, ARL2, PDE4C, ZNF169, CENATAC, RASAL2, SNX10, CATSPERD, COL5A1, SCN8A, TEX2, LINC00466, ODF2L, SNX9,
TUBB6, DLG1, FEM1A, TRIM44, FANCI, GOLGA8A, ANXA9, DDAH1, EPPK1, CPOX, TMEM231, MAK, PRDX5, NDUFA1, MIR3190, APAF1, SENP2, AEBP2, IQUB, MBOAT2, POLB, CLPTM1L, USP40, MCOLN1, RFT1,
MRM1, CPNE3, LHX1, MIR4663, UFM1, ATP6V1C1, LAPTM5, HSCB, MOSPD3, XRN2, CHTF8, ZBTB40, TMCO1, TNKS, CYB561D1, SRF, DOCK10, RNF215, CCAR1, NKX3-1, PRKAA2, DNAJC27-AS1, RAD21-AS1, SYT1, MSN,
NUP93, ARIH1, NEDD1, AHI1, MATR3, ME3, MED12, TCF12, TLCD3A, HNRNPDL, MED17, MELK, SWAP70, FAM120B, ASB16-AS1, CTBP2, AJM1, HSPB8, SNAP29, RRS1, CPSF1, VPS4A, CMBL, NDUFAF2, MRPL55,
SAP30BP, ZNF652, FAM201A, FOXRED2, URB1, SERTAD3, GTF2E1, AACS, UQCR11, ASCC1, ENDOG, TM4SF4, ANKRA2, ETFA, VGF, PRICKLE3, H2AC18, CHSY1, UFSP1, WDR87, GFOD3P, CLCN7, RPGR, TAF2, CDR2,
ERP29, SKP2, ARSJ, LDLRAD4, TRMT44, SMAD6, KNOP1, MUCL1, PUS1, PRKAB2, ITPKA, CD248, DDB2, SERPINB9, ZNF841, TMEM263, CACYBP, ZDHHC12, FAM174A, SLC25A5, ARFIP1, NKRF, DVL2, XPA, RPUSD1,
CFLAR, ANTXR1, PAFAH1B2, RING1, RRP1, MAP3K1, NFIL3, KRI1, SPICE1, TRIM39, MIR3189, BCCIP, SPATS2, SCNN1A, CYB5D1, NSUN6, GMDS, SLC9A1, ENGASE, VPS54, SCARNA17, MTUS1, RPL22L1, RPP40, CDCA7L,
ACE, KHNYN, SON, USP45, TMEM187, OSER1, ADAMTSL5, GPR155, DEPDC7, CIAO1, TCIM, MAGI1, FAABTP, RNF125, RAB3IP, BECN1, LSR, HPGD, GAN, MFSD12, MTHFD2L, NRF1, EXD2, NANS, PSMA1,
OSGEPL1, RANBP9, FAM20B, PAFAH2, SLC38A9, RPS12, WDFY1, AP1S1, UBE2G2, SPEN-AS1, PRNP, RUNDC3A, DNM1, TLE6, MIR1181, XRN1, ADAMTSL2, ZC3H10, PSMD7, COX11, ABHD3, LOXL2, MIR153-1, MAP3K13, THUMPD2,
HLA-DQA1, CENPE, GANC, TRAK2, TST, LOC150776, KLHL18, CLTA, ACAA1, MPHOSPH6, ZNF816-ZNF321P, ADAMTS5, AP1S3, ZNF566, TPR, PABPC1, LIG4, CBX1, BRME1, NEIL1, MOB4, LOC401052, EID1, SLC35E1, CDC42EP1,
APEX1, ART5, MRPL21, NR2C1, KIF21A, MGAT4B, CCDC124, LASP1, KRIT1, FAM20A, MMACHC, CSAD, DUSP1, RGS16, CCDC150, TMX3, PREP, PAPOLG, ZNF282, NOL7, MIR1260B, RIOX2, HMOX1, SAP30, MISO1,
PPIF, VPS37D, PLSCR4, MIR942, PKD1, TBCA, HOXC13, LOC100506474, PDCD10, ME2, SMIM15, HES3, SYNJ1, TSPO, IP6K2, RPAIN, HSD52, MESP2, H2BC20P, ATN1, AHCYL2, JPH2, LACC1, NPTX1, DNAAF8,
FERMT2, REV3L, PRRC2C, HNRNPUL1, H1-10-AS1, M6PR, SLMAP, SHARPIN, ASPSCR1, SMARCE1, SLC27A2, ISCA1, C3orf38, CBX4, HBEGF, DLL4, TRAPPC13, SHC1, RMP64, MIMS2, MAP2, PIP4P1, LINC00471, NAPG, PSME2,
SLC9A7, PUSL1, ANKRD13D, TCIRG1, GPR176, MRPL28, TTYH2, MEG8, TOR1A, CHAT, IFT27, KIF1B, CTBP1, DKK1, HPS1, SLC30A7, LRP10, MARCHF5, TPM4, ELP6, HOMEZ, ILF3, IMP3, BMP8B, SPAG5-AS1,
IK, LBX2, APOM, TRIR, SNORD12B, RPL3, POU2F2, BRMS1, MTF2, HES6, ARHGEF1, AUP1, MRPL34, BAG1, SNX33, TPRA1, BBC3, NDUFA2, NADK2, IFT38, SEC62, GPER1, P3H4, IKBKE, KIAA2013,
FKBP4, RTTN, SH3RF1, SMU1, MRPL51, CHEK1, TBL1XR1, SARS1, HAX1, PDPK1, CXCR4, GALNT11, TESK1, BZW2, TNFRSF11A, ARL5B, GPATCH8, TSNAXIP1, BPTF, SNRNP70, ZNF18, WNT2B, ZNF839, H2BC7, PFKL,
CNTROB, SLC25A28, MANF, ATRIP, PTRH1, GMCL1, HNRNPH1, TUBA1C, ADAM17, IFRD1, ZNF581, NSG2, HM13, RBM25, MIR4258, MXI1, FOSL1, SOCS1, USP42, SMG1, SPATA1, MIR4314, GALNT6, CDC40, YIPF2,
NOP56, POLR3H, ZNF669, SCAF11, MIR564, RNF121, AKT1S1, MBD4, KLRC4, FZR1, TBC1D23, ESR2, COX7A2, STOX1, TRMT61A, HOTAIR, NF1, ZIC2, ZC3H4, KLLN, TMEM38B, ARMH1, CDKN2AIP, LYSMD1, COX17,
DYNLT2B, C11orf24, GNB1, CCDC6, ANAPC15, JKAMP, PLEKHA1, TFB2M, TXNDC17, USP35, RNF187, RPF1, CAT, NUDT4B, KLF4, BLM, POMT2, DECR2, EEF2K, MIR3939, PLPBP, LOC389765, KIAA1191, PSMG1, EIF4EBP1,
KRT80, MST1R, KDM5C, DDX60L, TERC, ZFYVE16, MAGOH, NUP188, TRPC1, PCGF1, XKR9, CCND2, SEPTIN7P2, GLI3, MARK1, MRPS9, INVS, PNP, NUDCD1, CD9, PLA2G4A, SPACA5, EME1, FNDC8, RASSF4,
POLR2J3, ZFC3H1, VCP, EFCAB7, MIR4322, IDH3A, BORCS8, MID1IP1, ZNF445, CDON, ELOB, GTF3C1, DCAF12, SH3TC2, TDRD7, GTF2A1, COX4I1, CHURC1-FNTB, TOB2, CCDC174, ZNF395, RSPH3, RANGAP1, LPGAT1, ZNF70,
STX12, CRIM1, HMBOX1, EEF1A1, STOML1, TRAPPC6B, NDUFS8, RNF32, QTRT1, GLG1, CENPQ, ZGRF1, ADH5, PLEKHM3, ICE2, SESN2, CIB2, ARF5, ARPC3, FLYWCH1, FHIP1A, EIF2B3, SHBG, COL7A1, FLJ40194,
BRPF1, NEK1, ARHGAP21, PNPLA5, UBE2L3, ABHD15, HNRNPH3, LAP3, ZPR1, RUFY1, DENND4B, FANCL, XRRA1, LRRC41, TMEM41A, STAG3L2, FBXO24, CASK, AHSA1, LOC100288911, SNRPC, MTFR1, TRPC4AP, UQCRC2, ZBTB1,
ITGA6, CACNB3, WDCP, RPS13, TDRKH, THAP7-AS1, TOMM40L, MED13, MMAA, NDUFA9, COPRS, UNC119, TRAM1, GTSE1, ALKBH1, DENR, ERMARD, SPRED2, RPL10A, AK2, SLK, CSPP1, TRAPPC2, KDELR1, RRM2,
ISG15, USF1, MLX, C1GALT1C1, BLOC1S3, TRAIP, MARVELD2, CFAP276, PLEKHG4, IFNGR2, KLF6, MAP3K21, TOR1AIP1, PTBP3, ANKS3, COA8, DAP, DCK, C6orf89, FBXO43, ABHD16A, BORA, TFF1, RPPH1, RGL3,
SPOCK1, IL15RA, MRPL2, BAIAP2L2, SBDSP1, ATP11B, PGM2, NME6, DHCR24, RPL30, ADK, NAT10, NIPAL1, PCBD2, CRYZ, H4C1, RPP21, PTPRM, MIR196B, GNB1L, SIPA1L3, TNFRSF21, SIX2, ARID5A, SEMA4C,
SLC4A1AP, ZNF382, MIR589, ITPRID2, PYCR1, EGLN1, NSUN4, TMEM176A, UBASH3B, POLR2H, APOL2, TREX1, ERLIN1, SIRT4, YY1AP1, PRPF39, TBC1D25, SERPINH1, TMPO, NEMF, RHBDF2, SNRK, MYO18A, IL20RB, CHPF2,
CCT6B, ZDHHC3, WRAP53, JUNB, VDAC1, MIR3655, NYAP1, PLGRKT, GATC, SMIM11, TAF11, GEN1, CCNJL, RPP38-DT, MIR17, MRPL27, COX16, NXT2, CLIC3, SUPT16H, PLEKHA5, GUSBP11, SLC25A35, PTGER4, NUDT7,
ESPNL, RNF151, RASA1, CFAP44, RALBP1, RABGEF1, RABEPK, SYTL1, DYRK1A, ELOVL1, C2orf42, DLEU2, SMARCAL1, SNRNP25, RAD9B, KIAA0040, NBAS, TRMT11, HOXD12, PEX16, FOXF1, TOMM40, GPATCH4, EEF1G, CDADC1,
EIF3E, CRADD, MED9, CA2, RNF115, MCL1, FAM114A2, CALM2, TFB1M, MIER1, ACTR10, AP3S1, STEAP1, DNAAF19, SLC12A7, UBE2Q1, NDUFB11, SYP, SH3YL1, ICAM5, NUP205, INTS5, AEN, TCAIM, MIR7-3HG,
SLC30A5, MIEF2, MTMR14, EXOC3-AS1, C9orf85, RMRP, CEP295, PYDC1, SUDS3, COMMD4, RNF149, SGTB, EMC1, SMG9, RAP1A, PEX1, CUEDC2, BTAF1, MSMO1, TOPORS, ATXN7L3, CUX1, MAGIX, RPL7A, NFYB,
HOOK1, WDR75, TMEM209, RASSF1, RPS6KA5, ENPP1, PTPDC1, ARGLU1, ASB6, DCAF6, FUT7, NR4A3, ZNF341, NPRL3, PCDH7, PPWD1, ACIN1, SERF2, CISD2, ETFB, CHCHD5, P2RX3, BICD2, SLC25A21, SNTB2,
SPRYD4, MRTFB, PCNT, GABARAP, NAA10, RASSF3, SLC4A11, FUT4, SDAD1, STK3, TJP2, PRKCE, ZNF165, UPP1, SRP14, YWHAH, YIF1A, ARL8A, ARL16, MIS12, MC1R, HNRNPK, GNA11, ZNF746, TRIM8,
SLC25A42, GLRX2, EPHA2, CHADL, RASSF7, GRHL3, SOAT1, SNORA81, ASB9P1, DGAT2, CPA4, RHBDF1, CTIF, CELF1, TTI2, RNF223, ZFYVE26, MVD, ATG9A, POLA1, PRKAR1A, NR1D1, EML3, GATAD2A, NLRX1,
FNTA, LMO4, BLVRB, BRI3BP, UXS1, ARB2A, PLRG1, PITPNB, ZNF428, CDKN1C, C1orf216, PAPPA, COQ2, RLIG1, BPNT2, NOP2, SNORD25, RAD51C, VPS53, SYDE2, DDX23, IQCE, MSH3, LOC257396, CPEB2,
TASOR2, PAK2, CHRM1, NDUFAF8, MIR96, B3GNT5, TMEM179B, TAF4B, LOC647323, BRD9, HTR7P1, NUP98, TBC1D4, SAMD8, RBM22, SLAMF7, PKD2, AATF, NCSTN, ST7, ETFDH, B4GALT3, RNASE4, TMEM131, PDE4B,
MTR, TBC1D3F, XRCC5, HOGA1, NSD3, SHQ1, RNF139, CCNE2, SDHB, WDR45, EXOC3L4, DNAJC30, PLA2G15, TBC1D32, PHLDA3, RBM12, ITPRIPL2, ALX1, IZUMO2, MALT1, CCDC9B, LOC344967, IST1, DENND2C, SLC2A11,
SLC45A4, TNPO3, KCNK5, KIDINS220, OSBPL8, LOC100287944, TUT7, RRP8, TBC1D22B, MGST1, NSUN5, TRIM32, POMGNT1, RNASEH1, GAMT, LOC153684, KLRC2, CDKN2A, DPYD, MPRIP, SMPD2, PPDPF, PTPN18, PPP6R2, MIR3648-1,
SLC25A29, STX17, METTL4, CIMAP2, NUP210, CTU1, STING1, PKIG, MTX2, DEPDC5, TECPR2, ERRFI1, ACTR1A, DRG1, SOX12, CORO1C, SF3B5, MTHFD1, FRA10AC1, TTC3, MAGT1, CEP97, VMAC, RXFP4, RTN4RL1,
CNOT3, KIF27, ZMYM2, LOC100507217, KIF24, FYN, PHPT1, SSR4P1, REX1BD, DEPDC1B, RGS5, FAN1, CDRT4, RHPN1, TBC1D5, NUMB, LRFN4, PSMB3, TRAF3IP2, TRIAP1, SANBR, HES5, MUC2, A4GALT, SCLY,
PABPC1L, PRPF31, ZSCAN30, H6PD, IFI35, NES, ABCC10, SNAPIN, ULK2, ACSS2, TMED2, TMX1, GPR160, ANP32B, EIF4A1, CIMIP5, TTC14, SFR1, MSRB2, AQP5, NKAP, H2BC9, PPP6R1, LSM1, CLHC1,
CCDC86, TMEM51-AS1, P2RY6, NPM1, CFAP52, FYTTD1, GOSR2, TSPAN14, CDC25C, STK35, MBOAT1, ITLN1, HPRT1, CAPN5, ZC3H7A, RNF13, SH3GL2, MIR4784, OGFOD2, USP49, E2F7, DAPK2, TEAD1, IFNA4, COPS6,
DDX46, ZNRD2, ZXDB, FNTB, HSP90AA1, PLEKHG7, BUB1, CEP170B, TAF1, PWP1, ELAPOR2, SLC12A9, RPS6KA3, WASF1, MACO1, DNAI1, RCOR1, ZFX, BCAR3, AMD1, HOXC9, TMEM203, ST3GAL1, CAMK2N2, NUF2,
GLMN, NT5C2, MIR3960, TERF2, DENND4A, DHX9, EFNA2, PARP12, RPS25, CREBL2, ATG2A, FLNA, SIKE1, MELTF, BCKDK, C20orf204, C20orf203, PTTG1, FBXO48, PSAP, RAB5C, RPS7, DIAPH3, LOH12CR2, PTBP2,
NTRK1, MARVELD1, TNRC18, SNORD38B, DOP1A, NAPEPLD, PLAT, SYN1, CFL2, GFER, COMT, PARD6B, ZBTB2, RHOD, NEURL3, GAPDH, ALOX12B, KRT81, H3P6, XIAP, TAF10, CTSC, ENC1, SDF2, MRPL32,
PRIM1, PRKAA1, DEPDC4, APLP2, SMG7-AS1, POGLUT2, PRKAR2A, NAA15, SAMD1, SNORD60, SH3GLB2, RPL39L, YEATS2, AGPS, PDRG1, SNIP1, ZBED6, COX18, TUBB4B, PADI3, MRPS28, MBNL3, UBTD2, RHNO1, TMBIM1,
C11ORF48, SH3BGRL, HDDC3, ARMC2, GCHFR, POLDIP2, RAVER2, EP400, ZNF543, SEC16A, FZD6, KCNJ2, CITED1, CEP57, SMYD4, SLC25A36, NCEH1, WDR3, DPP8, PGAP4, FOXO4, CALM1, RRAS, CUL5, PLSCR1,
PODNL1, CLOCK, ZNF767P, OSBP, LRIG2, ATF6B, MRPS27, UBL4A, DNAJA2, TES, CCT5, CALML3, POLR1H, FAM50B, ECHDC1, USP11, CRKL, LCN8, IMPACT, ALS2CL, CAPG, DHX33, OAZ2, ABCB10, ADPRM,
ZMYM3, AK7, HNRNPA1P10, RUMY4, MAX, MYBPC2, CCDC25, ALOXE3, TMEM123, LOC100507557, NUP43, KIF13A, PRR34, SGPP1, CHAF1A, EXOC4, CARNS1, BEND6, FTSJ3, PTGES, IGFLR1, TTLL12, NFE2L2, UBE2Q2, TJP1,
CXCL3, CLN5, PIGX, SLC1A3, ALKBH7, RC3H2, CCDC91, KAT5, MFNG, SUPT4H1, ZNF397, PIGN, STAT1, KDM6A, TNFSF12, KLHL17, PACRGL, METTL2B, HINFP, YWHAG, MARK2, FKBP10, NDUFC2, EYA3, TMEM165,
PEMT, REXO1, SLC67A1-AS, PPP1R15B, EXOSC6, DEDD, HOTAIRM1, NDUFS6, TOM1L2, XPO1, GTF3C2, ATPSCKMT, TAMM41, DDX50, PPM1G, AQP7, ZNF703, STXBP2, NEDD4L, ENO1-AS1, BTG3, SMURF2, BTBD10, TEAD4, CFAP20,
OCRL, FRMD8, BMAL1, OTUB2, DNAJC21, LOC100128531, VSIG10, METTL21A, TTF2, DYRK3, ATP5F1A, COA7, ATF7IP, CCDC57, SLC30A1, MSLN, GET4, LRRC58, MSTO1, PPP2CB, FAM135A, VKORC1, MIR3175, COIL, CDKN1B,
AIMP2, DRC3, RTBDN, HAUS1, PDE6D, MYPOP, DIS3L, FAT4, EEF1E1-BLOC1S5, CIAO2B, SLC27A4, STOM, PXK, EFNA1, NDUFAF3, LAMA5, ATL2, SLC26A6, SIRAL1, HSPE1, LRPPRC, CDC45, IQCN, WFS1, C9orf78,
METTL2A, ENTPD6, RPL23, IL1B, UBTD1, VMA21, DDX17, THOC7, POLR3C, FAS, BLTP3A, ATP5F1C, ZNF212, ZNF696, APOE, OTULIN, MAMLD1, ACTR2, LAMB2, TUT4, INO80E, GUCA2A, NOP14-AS1, MIR4323, PEX5,
DTL, TMEM62, CAPN2, CORO7, NFKB2, ENO1, SLC39A11, WRN, NOB1, HSF4, UBE2V1, AGPAT5, PPIB, FBXO36, H2BC13, MED13L, ANKRD18B, COL14A1, MIR200C, NPRL2, SLC16A1, RPRD1A, TRIT1, DIPK2A, POP5,
CD24, DLG2, CAB39L, KIAA0930, EHMT1, SEL1L, AGMAT, LRRC46, NKTR, LMAN2L, MIR4453, PAIP2, SLC75A1, CEP44, ISOC1, TRIM21, TTC28-AS1, PDSS2, CTBP1-DT, ZCCHC4, IRAK2, ST3GAL2, HOXA11, JDP2, ITGA2,
JADE2, THOC1, BDKRB1, GATD3, MIR3651, COX20, ACSL5, TMEM43, XYLB, ISG20L2, POLR2F, PRMT7, ZNF714, SORD, BRWD1-AS1, GMPPB, EGR3, EPOR, TIPARP, DSEL, RPA3, BCAP31, NAA80, AANAT, PLK1,
TRIB2, NBR1, ZNF219, LOC100288846, TCTN3, ERCC6L2, LRRC27, METTL22, AP2A1, TIMELESS, MTOR, ATRAID, BLOC1S5, ZNF789, IRX5, PRPS1, JRK, SIK1, TEDC2, ADPGK, SGCE, TOB1, NPLOC4, PCNA, OSBPL3,
ARHGAP5-AS1, TYROBP, GBA1LP, MIR3913-1, SALL4, MYCBPAP, CENPV, MARCKS, ZNF616, FASTK, NTHL1, CORO2A, LOC284950, SLC39A1, SIN3A, VHL, PDHB, ADGRG6, SETBP1, RNPEP, SELENOF, TAF15, SIAH1, ANGPTL6, RPL35A,
DVL3, PDZD9, TMEM107, HEMK2, WAC, PRDX4, CWC15, EEF1AKMT3, NCAPH2, PLEC, SPAST, ZNF438, VPS41, KCTD8, SNORD105, ZNF318, LYPLA2, CHMP7, CREG2, ZER1, KREMEN2, MUC1, ATG16L2, ADAT1, SREK1,
XRCC4, NCDN, CACFD1, ZNF451, ZNF319, INTS7, ARPC4-TTLL3, LGI3, CLASP1, MAP3K9, SUGCT, SOX17, MBTPS1, UBB, XRCC1, LOC643542, PHOSPHO2-KLHL23, GPX4, HIP1, SVBP, MSANTD4, COG7, C18ORF21, LAMB1, GNB4,
NPL, NDUFV2, FPGT, INTS8, NUP153, ARL8B, PPM1L, FLJ13224, MTX1, GGNBP2, MANEA, MUS81, PIERCE1, MATCAP1, NHERF1, SLMO2-ATP5E, ACSL3, MTMR11, SERINC5, PPP4R3B, BPGM, S1PR3, HBS1L, DMAC1, SPIRE2,
SMG8, RAB5B, SLC39A8, SUPT6H, PRPF19, LRP6, CDK10, ZNF185, PFKM, GCC2, H1-4, LAPTM4A, SECISBP2, FLJ44511, SEC14L5, USP31, CDCP2, CRAT, EFEMP1, FAM117B, MARCHF7, RFTN1, SMUG1, DDX1, ZFYVE9,
SNORA57, URB2, RPS10-NUDT3, WDR89, JMJD1C, RNGTT, CBFB, PTCH1, LYRM9, PRR19, MRPL37, LOC100268168, STARD9, LDB1, ICAM4, IMMP1L, SPRYD7, SLC52A3, AGAP3, AQR, RPS6KB1, UCKL1, DHX35, RPS3A, SNX18,
GLE1, RRBP1, IFI27L1, MUTYH, NR2C2, ZNF274, SOCS4, MOGS, ESPL1, CAVIN1, SDC4, ACBD5, BSG, ARSB, DGCR8, PARP4, NAGK, INHBA, ZDHHC18, LINC01465, GGA2, CDC7, PITPNM1, ZNF414, RPUSD4,
SPCS1, ING2, ATP6V1D, KIF1C, MRPS11, TIPARP-AS1, MTMR9LP, HIPK2, EIF4E, CYP11A1, SLC35D4, NUMBL, AP1G2, PTTG1IP, TYK2, ADO, VEZF1, H3C2, SNX6, OSGEP, UGT1A5, DRAM1, CAB39, NSMF, CTBS,
LYST, ATP6V1G2, RAB8B, LOC100505478, ADRM1, MRPS16, SLC60A2, CHTOP, SPTSSA, NUCB2, MAP4K2, LAMTOR3, TNS4, UQCC5, GTF2F1, SNORA70, REXO2, S100A10, C21orf58, CEL, GALNT10, INSIG2, TICRR, ANKRD12, HMGCS2,
ANKHD1, DERA, ATP5ME, MIR4733, IQCC, MAPDA, KHDRBS1, TPP2, FZD3, SNORD68, CSRP2, ACTL6A, MYL12A, GSG1L, SENP1, ASF1A, SLC22A4, SLC6A6, AMN1, SFT2D3, CDIN1, GNG3, CBX6, SDCCAG8, CPD,
SNX19, ZNF23, SCPEP1, CLDND1, ZW10, UBL3, PSRC1, SNORD2, SLC19A2, POFUT1, PTGR2, VPS9D1, LOC100507194, VTI1A, RBPMS, JAZF1-AS1, POLR3E, TAF13, MYD88, RNFT1, FANCA, SLPI, GDI2, CERS5, MAPK14,
SLC38A12, MYO10, HMG20A, USP21, PPIL1, SETD5, COXFA4, THAP4, EIF5B, CARS2, NXT1, CUL9, FBXL6, PCYT2, HIKESHI, EFR3A, ZNF740, PYCR2, COG8, ZFPM1, ZNF695, ZNF845, PGGT1B, ESYT1, ZC3H11A,
UTS2B, ELOVL5, KANSL3, AGTPBP1, PMS2P4, RBM47, EED, TMEM167B, PRELID3A, LOC93622, LGALS4, ITGA11, TLX3, CDC42EP5, COG5, PSMD14, PSMA6, RAE1, PARPBP, NMT2, TBX6, ARHGAP12, RNF5P1, SETDB2, DNAL4,
MAP3K3, SASS6, ISL2, N4BP2L2, TMED3, DPH5, C14orf119, DERL2, POLR2K, MLST8, TNFAIP8L2-SCNM1, VTA1, HIF1AN, TMEM229B, DOCK7, MPV17, FASTKD5, STMN1, MIR3179-2, PPM1D, METAP1, FABP5, FABP6, SYPL1, ATPAF1,
SKIC3, CYP46A1, USP36, SPINT1, KCTD5, BDP1, MGC16275, PDXDC1, UBE2L6, ZZEF1, ABHD17B, HOXB7, ASF1B, ALDH1B1, CPNE4, DENND6A, ALG3, KAT7, FTX, CENPK, RTF2, PPCS, OTULINL, CTDSP1, MLXIPL,
DDX39B, APOO, ELMOD2, COMMD3, AGGF1, STK39, RPP14, IER3, ZNF384, RAP2A, INTS9, NOL4L, TNFRSF14, PSME1, TLCD4-RWDD3, LOC100130417, ANKRD11, C7orf25, NBN, ZC2HC1C, DYNLT1, PRPSAP1, NOL10, CEP70, SNORD45A,
TSR1, GOPC, ZNF830, PNPO, ANKRD28, GAL3ST2, NT5DC2, MDH2, MB21D2, MIR301B, ZFP69B, AZIN1, ATP5F1B, C11orf86, SLC7A10, TMEM121, SNAPC3, MMUT, RPLP1, UBE2K, CEBPZ, ALOX5, KLHL29, ZNF181, CCDC38,
SNRPE, TIGD6, FBXO31, ATM, COMMD7, SAAL1, PKM, NR2F2, RABAC1, MAML2, MYO15A, RFWD3, MAPK1, GMPR2, POLR3D, EHMT2, AP2B1, SNHG7, SMC4, CUTC, ALDOC, ZFAS1, DUT, XBP1, MIR1306,
TGFB3, CCDC30, C11orf68, SUV39H1, HOXA13, MYADM, UBA1, POLR2G, FIGN, NEDD8-MDP1, HECTD1, RNF170, PELO, RBM26-AS1, ZCCHC10, POMT1, NUMA1, ATP1B3, LOC100507373, YIPF4, FZD10, OTUB1, SACK1G, JUP, NDUFA10,
PIKFYVE, TSPAN17, NDUFAF4, MIPEP, IGF2BP1, NAB2, IDH1, OTUD7B, CPLANE1, STAU1, MAPK4, ITM2C, LOC648987, RCBTB2, FMC1, ZCCHC7, CTTN, CMPK1, CFAP68, CSNK1A1, POMK, CAAP1, UBE2F-SCLY, SUGP2, CHAF1B,
GUK1, RHOF, TMEM37, EXOSC9, DUSP6, COL9A3, EIF4EBP2, RACGAP1, SF3B6, FAM111A, HMGXB4, CIAO2A, AMDHD2, GLUD1, PGBD1, SERPINB6, CRY1, AKAP8, DCP1A, TMEM256-PLSCR3, HCFC1, ABLIM3, HDHD5-AS1, COQ3, MDM2,
RALA, TRMT2B, OSCP1, ZNF207, SNAP23, RAB30, CEBPD, TRIM59, PRPF38A, TGM2, FNDC3B, CYP39A1, SLC25A11, PIAS1, NCOA5, RASSF2, BAIAP2L1, ERAL1, JMJD7, NISCH, PLXND1, SLC25A10, MIR3064, LOC100505666, MVB12A,
PER2, MIR4296, ASNS, ANAPC7, PSAT1, FUT8, H2AC4, EEFSEC, SNORD42B, HOXD11, OSTF1, SNORD27, UTP25, CDC37L1, SLC38A10, RHOBTB1, ATPAF2, RUBCN, SNAPC5, DRC8, CSTPP1, CC2D1B, SIVA1, GRN, VSIR,
DCAF13, ATP5F1E, ZNF296, ZFAND2A, HSPA1L, SRPK2, LSS, IQGAP1, CENPL, PLOD3, RCL1, BIRC5, TMEM237, TBC1D1, ZNF354B, MOAP1, TSC22D2, ASNSD1, TMEM60, DYNLT4, WBP2, MIR4767, RSF1, RAB4B, NME7,
WDR91, ZNF77, TRAPPC11, PNMA1, FZD1, WDR55, COG2, PEF1, SMAP1, APH1A, USO1, CACTIN-AS1, MED1, G3BP2, LOC91450, STIM2, TRA2B, HGFAC, LMF2, HR, SLTM, TM7SF2, B2M, TUBD1, OIP5,
KAT8, PTK2, LINC00574, MIR4523, PLK3, SH2B2, HDAC2, LACTB2, C11orf58, RPP25, PGAP2, PRX, SLC6A9, TBC1D7, VAMP4, MAP4, CCDC85B, SFSWAP, FMNL2, MGME1, TADA2A, SLC35D2, CRYBG1, KCMF1, ANKRD50,
UIMC1, UGGT1, SNORA61, DLST, DNAJA3, KAT2B, TMEM39B, RB1CC1, UQCC3, ZNF324, SNX15, NPHP3-AS1, LOC642852, KCTD13, DEF6, SNORD78, GABPB2, ARPC4, ABHD13, TMEM151B, UNC13A, MCM6, ATP7B, SYT12, CENPW,
DPH2, G0S2, KPTN, NEK3, FIBCD1, RAB24, PATZ1, WIPI2, OXCT1, MIRLET7BHG, CNIH4, PHF14, GRAMD1C, MTHFD1L, HLA-DMA, VAT1, SLC25A15, ADSS1, KIF5B, SMIM29, LOC728730, BICDL1, SEC22B, MEGF9, TRAPPC4,
LAMTOR5, SORBS1, SSRP1, DGKD, ASAP3, THADA, ISY1, PIP4K2B, BATF2, PPP1R12B, BORCS5, PCM1, FRG1, AKAP17A, NSA2, XRCC3, CXorf38, TIMM10B, LUC7L2, CLDND2, EXOC6B, TMSB10, OLA1, MRPL18, MCCC2,
CLCN6, FECH, ANKIB1, LRRC8C, LCNL1, RBIS, PDE8A, PRECSIT, LINC02716, UTP4, FOXC1, SRBD1, BLOC1S1, STYX, HELZ2, TEN1, NXN, SLC26A2, P4HA2, STUB1, TOMM20, LAMA3, RAD1, MIR31HG, BTF3L4,
MRPL49, DMXL1, EPN2, MRI1, PRIMPOL, IDE, LOC645513, PLPP2, CMTM4, PCDH1, CFD, MCM2, C8orf44, LINC00313, MIR4442, HS2ST1, LSM3, APPL2, AKAP10, MEN1, PIN4, C17orf100, FSTL4, PARP2, CYSTM1,
SLF1, MTERF3, TBL3, MKKS, IRS2, MALSU1, UCHL3, NOL3, ZNF774, CYB5R3, APPL1, SNORA3A, NBPF15, IL6, RAD9A, EP400P1, TRMT10C, NLRC3, ZC3HAV1, CCDC71L, NUFIP1, TM9SF1, NDST2, CKAP5, KNDC1,
RPL13, SUPT5H, KDM3A, SPRTN, SMYD5, SLC39A10, UBC, PIMREG, IER5, MTCP1, KDM3B, FGF19, ZC3HAV1L, DNAAF2, GPR37L1, CDK5RAP1, SNORD79, SLC5A6, USF3, OSTM1, WTAP, ZMYND8, TFAP4, RNF207, RBM3,
SPOCD1, MTMR4, PANK1, TEPSIN, TNK2, CDYL2, ARL6IP1, ANKRD42, FHIP2B, TMEM126B, GM2A, ABCF3, MAFF, CCSER2, CLPP, SLC4A2, SNORD58B, PEAK1, FAM171A2, GPBP1, ZSCAN21, CHCHD3, FUBP3, PPP2R5A, GPATCH11,
FOXL2, ITFG1, MAP3K6, PCBP1, RNF220, SSH3, PTPRF, MAGED2, HTT-AS, COA6, CYP4V2, YIPF1, NELFA, CFAP410, RAB9A, UBAC1, SNORD45C, RAB23, SNORA7A, NFU1, RPL37A, TMC7, WNT11, EXO5, NCOR2

Gene set: ZKSCAN1
zinc finger with KRAB and SCAN domains 1. The ZKSCAN1 gene encodes a transcriptional regulator of the KRAB (Kruppel-associated box) subfamily of zinc finger proteins, which contain repeated Cys2-His2 (C2H2) zinc finger domains that are connected by conserved sequences, called H/C links (summarized by Tommerup and Vissing, 1995 [PubMed 7557990]). Transcriptional regulatory proteins containing tandemly repeated zinc finger domains are thought to be involved in both normal and abnormal cellular proliferation and differentiation. See ZNF91 (MIM 603971) for general information on zinc finger proteins.[supplied by OMIM, Jul 2010] (NCBI Entrez Gene Database, 7586)
Link: http://www.ncbi.nlm.nih.gov/gene/7586
